Gene list: PMC5294251-oncsis201688x23.xlsx-Fote-Par down-SYMBOL
Species: Homo sapiens
Database: Enrichr library Rummagene signatures
Study: PMC5294251
Set type: gene sets mined from supplementary tables of open-access papers
Resource: https://rummagene.com/

Labelled down (127):
- MAPK4 (mitogen-activated protein kinase 4)
- HSPA5 (heat shock protein family A (Hsp70) member 5)
- TMEM119 (transmembrane protein 119)
- INPP1 (inositol polyphosphate-1-phosphatase)
- BEND5 (BEN domain containing 5)
- PSG7 (pregnancy specific beta-1-glycoprotein 7)
- DMBT1 (deleted in malignant brain tumors 1)
- SLC13A3 (solute carrier family 13 member 3)
- PSG8 (pregnancy specific beta-1-glycoprotein 8)
- OSGIN1 (oxidative stress induced growth inhibitor 1)
- EIF4E3 (eukaryotic translation initiation factor 4E family member 3)
- STX11 (syntaxin 11)
- SLC47A2 (solute carrier family 47 member 2)
- CYTL1 (cytokine like 1)
- LTBP4 (latent transforming growth factor beta binding protein 4)
- TUBE1 (tubulin epsilon 1)
- PLOD2 (procollagen-lysine,2-oxoglutarate 5-dioxygenase 2)
- CFAP61 (cilia and flagella associated protein 61)
- ESPN (espin)
- TSTD1 (thiosulfate sulfurtransferase like domain containing 1)
- APOE (apolipoprotein E)
- CDC42EP1 (CDC42 effector protein 1)
- HOXB5 (homeobox B5)
- ABCA8 (ATP binding cassette subfamily A member 8)
- CTH (cystathionine gamma-lyase)
- LRRC26 (leucine rich repeat containing 26)
- PDLIM3 (PDZ and LIM domain 3)
- WFDC1 (WAP four-disulfide core domain 1)
- CPVL (carboxypeptidase vitellogenic like)
- ASNS (asparagine synthetase (glutamine-hydrolyzing))
- KRT18 (keratin 18)
- GALNT18 (polypeptide N-acetylgalactosaminyltransferase 18)
- MERTK (MER proto-oncogene, tyrosine kinase)
- DNER (delta/notch like EGF repeat containing)
- HERPUD1 (homocysteine inducible ER protein with ubiquitin like domain 1)
- TRPM2 (transient receptor potential cation channel subfamily M member 2)
- SCG5 (secretogranin V)
- PLAC8 (placenta associated 8)
- KRT17 (keratin 17)
- COPG2 (coat protein complex I subunit gamma 2)
- NUDT7 (nudix hydrolase 7)
- PFKFB2 (6-phosphofructo-2-kinase/fructose-2,6-biphosphatase 2)
- DENND2D (DENN domain containing 2D)
- ZNF880 (zinc finger protein 880)
- PCDHB5 (protocadherin beta 5)
- SLC29A2 (solute carrier family 29 member 2)
- RAB9B (RAB9B, member RAS oncogene family)
- PSG4 (pregnancy specific beta-1-glycoprotein 4)
- ST8SIA4 (ST8 alpha-N-acetyl-neuraminide alpha-2,8-sialyltransferase 4)
- CEACAM1 (CEA cell adhesion molecule 1)
- COL5A2 (collagen type V alpha 2 chain)
- TTC39C (tetratricopeptide repeat domain 39C)
- ZNF770 (zinc finger protein 770)
- TRIB3 (tribbles pseudokinase 3)
- PARP12 (poly(ADP-ribose) polymerase family member 12)
- CAB39L (calcium binding protein 39 like)
- CD24 (CD24 molecule)
- MANF (mesencephalic astrocyte derived neurotrophic factor)
- ABCC2 (ATP binding cassette subfamily C member 2)
- DDIT3 (DNA damage inducible transcript 3)
- TFF3 (trefoil factor 3)
- ZNF385B (zinc finger protein 385B)
- CCDC106 (coiled-coil domain containing 106)
- MSLN (mesothelin)
- EMILIN2 (elastin microfibril interfacer 2)
- MLKL (mixed lineage kinase domain like pseudokinase)
- CEACAM5 (CEA cell adhesion molecule 5)
- DNAJC15 (DnaJ heat shock protein family (Hsp40) member C15)
- GMPR (guanosine monophosphate reductase)
- VGLL3 (vestigial like family member 3)
- CDS1 (CDP-diacylglycerol synthase 1)
- ADH5 (alcohol dehydrogenase 5 (class III), chi polypeptide)
- HSD17B1 (hydroxysteroid 17-beta dehydrogenase 1)
- DNAJC12 (DnaJ heat shock protein family (Hsp40) member C12)
- ANXA10 (annexin A10)
- OR52D1 (olfactory receptor family 52 subfamily D member 1)
- FCMR (Fc mu receptor)
- TSKU (tsukushi, small leucine rich proteoglycan)
- BCAN (brevican)
- MT2A (metallothionein 2A)
- NOXA1 (NADPH oxidase activator 1)
- PSG1 (pregnancy specific beta-1-glycoprotein 1)
- KCNS3 (potassium voltage-gated channel modifier subfamily S member 3)
- PSG6 (pregnancy specific beta-1-glycoprotein 6)
- IFI27 (interferon alpha inducible protein 27)
- MRPL45 (mitochondrial ribosomal protein L45)
- RFTN2 (raftlin family member 2)
- PCOLCE2 (procollagen C-endopeptidase enhancer 2)
- TNFAIP3 (TNF alpha induced protein 3)
- NIBAN1 (niban apoptosis regulator 1)
- IFI27L1 (interferon alpha inducible protein 27 like 1)
- IGFBP3 (insulin like growth factor binding protein 3)
- PPARGC1A (PPARG coactivator 1 alpha)
- SYT13 (synaptotagmin 13)
- RPL3 (ribosomal protein L3)
- CARD10 (caspase recruitment domain family member 10)
- LMTK3 (lemur tail kinase 3)
- PSG3 (pregnancy specific beta-1-glycoprotein 3)
- CEACAM7 (CEA cell adhesion molecule 7)
- PSG9 (pregnancy specific beta-1-glycoprotein 9)
- LYN (LYN proto-oncogene, Src family tyrosine kinase)
- TMEM108 (transmembrane protein 108)
- SLC47A1 (solute carrier family 47 member 1)
- CHN2 (chimerin 2)
- MT1X (metallothionein 1X)
- GPRC5C (G protein-coupled receptor class C group 5 member C)
- VAV3 (vav guanine nucleotide exchange factor 3)
- CYP4V2 (cytochrome P450 family 4 subfamily V member 2)
- ENTHD1 (ENTH domain containing 1)
- PAX7 (paired box 7)
- CKB (creatine kinase B)
- DIPK1C (divergent protein kinase domain 1C)
- TFPI2 (tissue factor pathway inhibitor 2)
- DSE (dermatan sulfate epimerase)
- TMEM45A (transmembrane protein 45A)
- IFI27L2 (interferon alpha inducible protein 27 like 2)
- PTGES (prostaglandin E synthase)
- NKD2 (NKD inhibitor of Wnt signaling pathway 2)
- RNASE4 (ribonuclease A family member 4)
- ABCC3 (ATP binding cassette subfamily C member 3)
- CARD9 (caspase recruitment domain family member 9)
- PLAAT1 (phospholipase A and acyltransferase 1)
- CEACAM6 (CEA cell adhesion molecule 6)
- SLC44A3 (solute carrier family 44 member 3)
- SOX6 (SRY-box transcription factor 6)
- PRDM1 (PR/SET domain 1)
- SNX7 (sorting nexin 7)
